HIST1H4H
Homo sapiens, miEAA, NPInter mature

microRNAs (8):
hsa-miR-18a-3p hsa-miR-1228-3p hsa-miR-142-3p hsa-miR-3163 hsa-miR-18b-3p hsa-miR-3121-3p hsa-miR-298 hsa-miR-9-3p
